HELT (helt bHLH transcription factor)
Homo sapiens, ChEA3 tissue library, prostate

Content: genes co-expressed with the factor in samples of this tissue

Co-expressed genes (300):
RP11-373N24.2, RP11-731C17.1, AC007969.4, AQP12A, AC092578.1, RP4-801G22.3, MTND4LP17, RP4-771M4.2, RP3-336K20__B.2, MTND3P16, RP4-633H17.2, CTXN3, LIN28AP1, ACOT12, AC016561.1, RPS17P1, DAP3P2, RP11-756P10.1, RP11-690C23.3, AQP12B, CTD-2593A12.3, AC096649.1, RP4-682E18.1, ASS1P7, RP11-270B14.1,
CTD-2301A4.1, FAM170A, RP11-122G18.9, CYCSP12, BCL2L12P1, MSGN1, Z95704.3, MCFD2P1, C1orf185, DPPA2P3, MRPL50P1, RP11-369K17.2, AC092159.1, RP11-136I13.1, MAS1L, RP3-522D1.2, UBL5P3, OR7E122P, RPL3P13, RP11-480D4.4, AC092933.3, PABPC1P7, RP11-98D18.7, H1-8, RPL6P9,
C3orf22, RPSAP39, DUX4L9, VN1R13P, RP11-435F17.3, ELOCP21, GUSBP6, RP11-447H19.4, AC005041.11, MRPL57P3, PRSS46P, RP11-440D17.5, RP11-478C6.1, GTF3AP1, AC069213.4, SEPHS1P6, RP11-517B11.6, CTC-447K7.1, UBTFL8, NPY5R, SMIM23, RPL21P42, A4GNT, RP11-451H23.1, RP5-837O21.2,
MARK3P3, RPL7P17, CTD-2522B17.8, CTC-563A5.4, IL17B, TRIML1, RP11-123J14.4, RP11-492I2.1, BRD9P2, RP3-520B18.1, RP11-416H1.1, GTF2F2P1, EIF3KP1, GNAT1, RXFP3, RP11-530A18.1, RPL23AP40, CTD-3214H19.12, RP11-449H3.2, POU4F3, RP11-708J19.3, RP11-648M2.1, OR13Z3P, MTCO2P21, RP11-550I24.3,
IL38, AC015977.5, SNAI1P1, RP11-669B18.1, CFAP100, RP11-332L8.1, TMED10P2, HSD3BP3, HSPE1P23, TVP23BP1, RP11-457M11.6, ZDHHC19, ROPN1, KRT18P63, C5orf52, RP11-72K17.1, RP11-447L10.1, RP11-57B24.1, ALG1L6P, RP11-390G14.1, COX6B1P5, HTR1F, CTD-2235C13.1, ACTG1P1, AOX3P,
RP11-466G12.2, RP11-206P5.2, RP11-546B8.3, RP11-10L12.1, RP11-201K10.3, DDX11L10, OR14L1, RPL17P17, RP11-764I5.1, RP11-478C6.6, TRIM61, TEKT4, SLC25A31, HMGB3P3, AC009237.11, AC007919.19, RAB5CP2, TXNRD3, COX20P2, HMGA1P2, ZNF474, RP11-10K17.3, GABRG1, RP11-157J24.1, LRRC14B,
SLC31A1P1, GAPDHP47, SETP11, BCL9P1, CTD-2275D10.2, SPZ1, ALG1L7P, GMPSP1, RP11-798K23.5, RP11-72M10.4, SETP17, GPX5, HUS1B, SLC17A3, CCDC185, SOX30, ALLC, DDTP1, PRDX2P3, AC011242.5, CTD-2195M15.1, TMPRSS11GP, CPA3, CTD-2015H6.2, RP11-163O19.8,
MTATP6P13, PRAMEF12, RP11-26H16.4, CTC-428G20.1, RP11-447H19.3, VN1R20P, PLAC8L1, FOXD4L1, KRT18P15, RP1-130G2.1, DAZL, GAPDHP59, RPL12P21, RP11-420L9.2, GCNT2P1, SEPHS2P1, RP11-780M14.1, ADAD1, SLC34A1, HMGB3P22, RPL7P18, AF196972.3, WBP11P1, RP11-119J18.1, RP11-395L14.13,
AC016894.1, XBP1P1, TMED11P, ZNF33CP, AC020550.7, KCNMB2, GBA3, PDHA1P1, MTND4P11, AC010900.2, GNL3LP1, RP11-529F4.1, RPS14P8, RP11-83A24.1, BTN1A1, RPL7P15, RP11-384L8.2, RP11-381E24.4, SLC6A7, ZNF732, PIP5K1P1, RPL38P4, RP11-723O4.3, RP11-529A4.4, TM4SF19-DYNLT2B,
PRAMEF22, ERICH6, RP11-281O15.7, RP11-1029M24.1, ZNF366, RP11-529H22.1, HSPA8P19, AC007679.4, TOB2P1, RP11-461G12.2, NR1I2, RPL7AP26, ALMS1P1, MTCO3P9, HESX1, RP5-966M1.7, LARP1P1, RP11-15B17.2, SLC25A2, RP11-65E22.2, SLC4A9, KRT8P29, AC011742.3, SERBP1P3, AFP,
RP3-400B16.2, RP11-72K17.2, CCDC190, ZNF603P, NHLRC1, APOC4, DPPA2P2, RP11-214O14.1, AC104451.2, CTD-2375G15.1, MYL12BP2, RP11-299J3.6, CDHR2, RPL30P4, SPINK8, RP11-567M21.3, TMPRSS7, OR7E59P, FAM53A, TLR9, OTP, RP11-456N14.6, ROPN1B, ZNF602P, BOLA2P2,
AC069257.6, TMCO5A, TTC23L, RPS4XP7, AC132008.1, SMARCE1P6, SETP12, AC138517.6, TXNP5, RP11-92K2.2, RPLP1P6, TEX44, HGFAC, IL5, FOSL1P1, AC097523.1, KRT18P34, C6orf52, PCDHA1, TMPRSS11CP, PRSS45P, TIFAB, HMGB1P27, AC092651.1, SOWAHA
